Relations of Homo sapiens LRP4 in curated interaction databases, through Pathway Commons

LRP4 interacts with ACSM3 (BioGRID) [PMID 33961781]; ADAMTS1 (BioGRID) [PMID 33961781]; ANKRD36B (BioGRID) [PMID 33961781]; ARRB1 (IntAct/BioGRID) [PMID 17620599]; BEND7 (IntAct/BioGRID) [PMID 26186194, 28514442, 33961781]; BPHL (BioGRID) [PMID 31536960]; BRD1 (BioGRID) [PMID 31753913]; CUL3 (BioGRID) [PMID 35563538]; CXorf66 (BioGRID) [PMID 33961781]; DEFB123 (BioGRID) [PMID 33961781]; DISC1 (IntAct/BioGRID) [PMID 29961565]; DSCR9 (IntAct) [PMID 35914814]; DYRK1A (IntAct) [PMID 35914814]; EMX2 (BioGRID) [PMID 33961781]; EXOSC5 (IntAct/BioGRID) [PMID 26496610]; FAM120A (BioGRID) [PMID 33961781]; FCGRT (IntAct/BioGRID) [PMID 28514442, 33961781]; FDXR (IntAct) [PMID 31585087]; FEZF1 (BioGRID) [PMID 33961781]; FGF11 (IntAct) [PMID 31585087]; FNDC8 (BioGRID) [PMID 33961781]; FST (BioGRID) [PMID 33961781]; GCK (IntAct) [PMID 31585087]; GDF10 (IntAct/BioGRID) [PMID 28514442, 33961781]; GOLGA8G (BioGRID) [PMID 33961781].
LRP4 interacts with GRP (IntAct) [PMID 31585087]; HPGD (IntAct) [PMID 31585087]; IGFL3 (BioGRID) [PMID 33961781]; IGSF5 (BioGRID) [PMID 33961781]; KCNK3 (IntAct) [PMID 36012204]; KRAS (BioGRID) [PMID 34079125]; LAMP3 (BioGRID) [PMID 34079125]; LCOR (IntAct) [PMID 35914814]; LRPAP1 (IntAct/BioGRID) [PMID 28514442, 33961781]; MAP10 (BioGRID) [PMID 33961781]; MX1 (IntAct/BioGRID) [PMID 30833792]; NTN5 (BioGRID) [PMID 33961781]; OGT (BioGRID) [PMID 32994395]; PID1 (BioGRID) [PMID 20205790]; RAB11A (BioGRID) [PMID 34079125]; RAB4A (BioGRID) [PMID 34079125]; RAC1 (BioGRID) [PMID 31871319]; RHOB (BioGRID) [PMID 31871319, 34079125]; RIGI (BioGRID) [PMID 32513696]; RPL10 (BioGRID) [PMID 33961781]; RPL15 (IntAct) [PMID 31585087]; RPL36 (IntAct) [PMID 31585087]; RPL7A (IntAct) [PMID 31585087]; RPL8 (IntAct) [PMID 31585087]; RPS8 (IntAct) [PMID 31585087].
LRP4 interacts with SHPK (BioGRID) [PMID 33961781]; SLX4IP (BioGRID) [PMID 31495888]; SOST (IntAct/BioGRID) [PMID 21471202, 28514442, 33961781]; SP110 (BioGRID) [PMID 31753913]; SULF2 (BioGRID) [PMID 33961781]; TGOLN2 (BioGRID) [PMID 35696571]; TIMM13 (BioGRID) [PMID 31536960]; TOP3B (BioGRID) [PMID 35748872]; TST (BioGRID) [PMID 31536960]; TYW3 (IntAct/BioGRID) [PMID 28514442, 33961781]; VASP (BioGRID) [PMID 26186194, 33961781]; VIRMA (BioGRID) [PMID 29507755]; WDR20 (BioGRID) [PMID 33961781]; WHRN (IntAct/BioGRID/HPRD) [PMID 12421765]; ZBBX (IntAct/BioGRID) [PMID 28514442, 33961781]; ZFP41 (IntAct/BioGRID) [PMID 26186194, 28514442, 33961781]; ZNF121 (BioGRID) [PMID 33961781]; ZNF17 (BioGRID) [PMID 33961781]; ZNF214 (IntAct/BioGRID) [PMID 28514442, 33961781]; ZNF224 (IntAct/BioGRID) [PMID 28514442, 33961781]; ZNF248 (BioGRID) [PMID 33961781]; ZNF331 (IntAct/BioGRID) [PMID 28514442, 33961781]; ZNF34 (BioGRID) [PMID 33961781]; ZNF354C (IntAct/BioGRID) [PMID 28514442, 33961781]; ZNF383 (BioGRID) [PMID 33961781].
LRP4 interacts with ZNF398 (IntAct/BioGRID) [PMID 28514442, 33961781]; ZNF408 (IntAct/BioGRID) [PMID 28514442, 33961781]; ZNF556 (IntAct/BioGRID) [PMID 28514442, 33961781]; ZNF563 (IntAct/BioGRID) [PMID 28514442, 33961781]; ZNF584 (BioGRID) [PMID 33961781]; ZNF621 (IntAct/BioGRID) [PMID 26186194, 28514442, 33961781]; ZNF669 (IntAct/BioGRID) [PMID 28514442, 33961781]; ZNF707 (BioGRID) [PMID 33961781]; ZNF74 (BioGRID) [PMID 33961781]; ZNF778 (BioGRID) [PMID 33961781]; ZNF816 (IntAct/BioGRID) [PMID 28514442, 33961781]; ZSCAN21 (BioGRID) [PMID 33961781]; ZSCAN26 (IntAct/BioGRID) [PMID 26186194, 28514442, 33961781].